Organism: Homo sapiens
Source: miEAA, miRTarBase mature

microRNAs (63):
hsa-miR-519b-3p hsa-miR-548ar-3p hsa-miR-302b-3p hsa-miR-130a-3p hsa-miR-520c-3p hsa-miR-454-3p hsa-miR-301a-3p hsa-miR-520f-3p hsa-miR-548f-3p hsa-let-7g-5p hsa-miR-3123 hsa-miR-144-3p hsa-miR-582-5p hsa-miR-4671-3p hsa-let-7d-5p hsa-miR-373-3p hsa-miR-302c-3p hsa-miR-6770-5p hsa-miR-6802-5p hsa-miR-4324 hsa-miR-548az-3p hsa-miR-4710 hsa-miR-519a-3p hsa-miR-548a-3p hsa-miR-372-3p
hsa-miR-98-5p hsa-miR-520b-3p hsa-let-7b-5p hsa-miR-302e hsa-miR-4251 hsa-let-7c-5p hsa-miR-302d-3p hsa-miR-1253 hsa-miR-6507-5p hsa-miR-6800-5p hsa-let-7i-5p hsa-miR-1294 hsa-miR-548e-3p hsa-miR-4458 hsa-miR-1200 hsa-miR-6499-3p hsa-miR-3666 hsa-miR-101-3p hsa-miR-4500 hsa-miR-519c-3p hsa-miR-548p hsa-miR-302a-3p hsa-miR-143-5p hsa-let-7f-5p hsa-miR-378a-5p
hsa-miR-3976 hsa-miR-3925-5p hsa-miR-202-3p hsa-miR-130b-3p hsa-miR-4290 hsa-miR-4295 hsa-miR-520a-3p hsa-miR-520d-3p hsa-miR-520e-3p hsa-let-7a-5p hsa-miR-544b hsa-miR-301b-3p hsa-let-7e-5p

microRNA set: LEFTY1
